Organism: Mus musculus
Source: MSigDB 2026.2.Mm, GO biological process

Members (182):
Abat, Adcyap1, Adora1, Adora2a, Adrb1, Adrb2, Afdn, Ano6, App, Atxn1, Baiap2, Bdnf, Begain, Cacnb3, Cbln1, Cdk5, Celf4, Chrm1, Chrm5, Chrna1, Chrna10, Chrna2, Chrna3, Chrna4, Chrna5,
Chrna6, Chrna7, Chrna9, Chrnb1, Chrnb2, Chrnb3, Chrnb4, Chrnd, Chrne, Chrng, Ckap5, Cntnap2, Crh, Cux2, Cx3cl1, Dbn1, Dgki, Dlg4, Dmpk, Dpp6, Drd4, Dvl1, Eif4a3, Eif4a3l1, Eif4a3l2,
Elovl4, Erbb4, Fgf14, Fmr1, Gabra1, Gabra2, Gabra3, Gabra4, Gabra5, Gabra6, Gabrb1, Gabrb2, Gabrb3, Gabrd, Gabre, Gabrg1, Gabrg2, Gabrg3, Gabrr2, Ghrl, Glra1, Glra2, Glra3, Glra4, Glrb,
Gria1, Gria2, Gria3, Gria4, Grid1, Grid2, Grik1, Grik2, Grik3, Grik4, Grik5, Grin1, Grin2a, Grin2b, Grin2c, Grin2d, Grin3a, Grin3b, Grip1, Grip2, Grk2, Grm1, Grm5, Gsk3b, Hcn1,
Hcrt, Igsf11, Igsf9b, Insyn1, Insyn2a, Kcna1, Kcna2, Kcnc4, Kcnd2, Kcnk1, Kcnt1, Lrrk2, Mapk8ip2, Mecp2, Mef2c, Met, Mpp2, Mtmr2, Neto1, Ngfr, Nlgn1, Nlgn2, Nlgn3, Nlgn4l, Nos1,
Npas4, Npff, Nr3c2, Nrxn1, Nsf, Ntrk2, Ntsr1, Oprm1, P2rx1, P2rx2, P2rx3, P2rx4, P2rx5, P2rx6, P2rx7, Pclo, Plk2, Pnoc, Ppp1r9a, Ppp3ca, Prkar1b, Prkcz, Prkn, Pten, Ptk2b,
Rab3gap1, Reln, Rgs4, Rgs7, Rgs7bp, Rims1, Rims2, S1pr2, Sez6, Sh3gl1, Shank1, Shank3, Slc17a7, Slc1a7, Slc29a1, Slc8a2, Slc8a3, Snca, Ssh1, Stx1a, Stx1b, Sv2a, Sv2c, Syne1, Syt1,
Tbc1d24, Tmem108, Tmem25, Trpv1, Unc13b, Wnt7a, Zmynd8

Set: GOBP_REGULATION_OF_POSTSYNAPTIC_MEMBRANE_POTENTIAL
regulation of postsynaptic membrane potential
Exact source: GO:0060078
